Organism: Homo sapiens
Source: Harmonizome dataset Allen Brain Atlas Prenatal Human Brain Tissue Gene Expression Profiles
Set type: tissue
Association: gene-tissue associations by differential expression of gene across tissues
Measurement: gene expression by microarray

High expression (500):
PRDM12, TRPC4, FCMR, BLCAP, GRK5, LINC00626, FGF19, ZIC3, CLIC5, HS3ST2, PRDM16, ASS1, IDNK, GNRH1, CLEC1A, DUSP6, NAALAD2, ANO1, GFRA1, NCDN, SYNE1, PAGE2, NNAT, ZIC4, FBP1,
PEG10, ADAMTSL2, COL8A2, RIPOR2, FAM107A, LAMB3, FAM3B, ZIC1, PAGE5, GFRA2, GAD1, ICAM5, CIBAR2, CPA6, CPNE2, SLC32A1, REV3L, MACC1, RSPO4, SOX13, PRDM16-DT, CENPVL1, SDCBP2, TEX29, SCN5A,
PROCA1, CACNA2D2, CHST7, CDHR2, DLX6, GPC3, USP11, GCNT3, PADI2, FREM2, WSCD2, MYO15A, CADM1, AGBL4, SOWAHA, HEATR4, IFT122, DCDC1, PTGR1, FGF16, LOC100294362, ACOT12, C6, SLC18B1, IFT54,
EFCC1, AGPAT4, AMHR2, MAST3, HSD17B2, PMEPA1, HTR1F, SGSH, ZYG11A, SH3RF1, HAPLN3, PTPDC1, LOC200726, RFTN1, EGR4, KCNK17, MYH7, PAGE2B, GAS7, SSH3, BAIAP3, CFAP184, TMEM215, SIX6, CRELD2,
GPR143, DHRS7B, LRRC37A16P, NEU4, TCN2, LY6H, FBP2, CRYBG2, ADAR, C22orf42, MARCHF1, ODAD4, SLCO4A1, ABR, TGOLN2, NPY2R, PUM1, SLC8A1, KRT18, STOX2, B3GNT1, ISL1, PIERCE1, GRM4, SLC35F4,
VSNL1, MAPK4, ALDH5A1, GSX2, DFFA, MRTFB, EFCAB12, ZNF114, PPP1R9A, SLC24A4, GPR50-AS1, KRT18P65, ST8SIA3, LINC01346, BTN3A1, SLFN5, AGMAT, FHAD1, NCOR2, SGSM1, SLC44A3, DLK1, GGH, LHX8, CA11,
NPHP1, ZNF22-AS1, SH3PXD2B, KLHDC9, CD200, ZNF804A, EMC7, NF2, RSPH4A, GRM5, ZMYND10, IMPG1, NDST4, RGS10, VAX1, SLC51A, ARHGEF16, DLX5, PPP1R3G, ZNF521, TMEM272, PRR5-ARHGAP8, ZBED1, KCNA5, MANBAL,
BTN3A3, SUGT1P4-STRA6LP-CCDC180, NBDY, SPEF1, C11orf96, LRPAP1, ATXN3, APMAP, KIF3B, VSTM2A, LOC256374, MAP1LC3C, SLC5A6, IFT22, NME7, ZAR1, SYT1, NIPAL3, FANCL, CFAP61, PMCH, SPIN4, MAGEL2, CFAP45, PEG3,
MYO3B, RAPGEFL1, CYP19A1, CLDN3, DOCK10, ADAMTS20, KRT18P55, IGFBP6, TNFRSF10B, LRRC43, FUZ, TOMM34, PACRG, ATP2A2, C11orf58, ANKRD55, NDN, CD27, BABAM2, LAMP3, SLC9A7, PHYHIPL, MLLT1, ANKRD18A, RHBDD2,
CMIP, ENGASE, KCTD19, ARHGAP6, KRT86, NRP1, IGSF1, LOC100287525, CFAP276, SLC10A4, PIPOX, CFAP251, TTPAL, EGR2, BBS1, ATG9B, MAP2K1, MGC45800, PLAAT2, NRXN3, RFLNA, LOC642441, C11orf97, ST3GAL5, SLIT1,
MSANTD1, SND1, POLR1G, SRPRA, PKP3, CFAP43, PLD5, RRAD, RPH3A, HTR1E, NTN1, MSX2P1, LYPD1, OR10G3, FANK1, ACTG1, UBXN10, CMTM8, NHERF4, SLC22A17, ANXA8, GABRG3, PLAAT3, VPS35L, SRSF8,
ATP6AP1, LOC100288911, TSGA10IP, KIAA1671, PPP1R2, ZNF473CR, IQCE, RINL, LRRN2, LRAT, SPAG6, CPEB4, ATP6V0C, ZFHX3, SLC24A3, HAR1A, GABRB1, CHST12, SLC22A1, CHIC2, FBLN5, EIF3CL, ASPH, GAD2, SNU13,
HTR2C, PRRG4, CITED1, NXPH1, LINC00574, SNTG1, RIMS2, POU2AF3, C1orf141, CETN2, TENM2, MOB3A, SCG3, KRT15, GNAT1, PMCHL2, CLSTN1, CHODL, GLG1, SLC25A36, TCEAL6, B4GALT6, PABIR1, PDE6H, LMX1B,
CFAP144, ANO2, CFAP210, FAM95C, CFAP52, TPH2, DLGAP2, HEXB, LCMT1, RRP12, XKR6, MAGED1, IGSF5, RUNDC1, BSG, ABAT, MFF, PJA1, PCCA, OLA1, PAM, PTPRT, ACOT7, FAM238C, ATP1B1,
XAGE2, GDA, PLPP2, FNDC9, ZIC2, ADA, GALNT16, TLL2, SIDT1, SLC18A2, PKIG, SCAI, SLC25A13, L3MBTL2, NRP2, CCDC39, ARAP2, KRT19, CYP4A11, HDC, RUBCNL, LINC00938, RSPH1, RBKS, SIAE,
KLK10, TRIM51, PATJ, EPB41L1, SFTA3, CTSH, LNP1, STK11IP, DHRS12, SPTBN5, SYT5, PLA1A, TACC2, GABRD, VIPR2, CEACAM21, TRIM44, ABCG5, TMEM268, ZNF618, RARRES2, APBA2, SRD5A2, CFC1, FAM133A,
CASR, IQCK, CCDC191, ZCCHC17, TEX38, SLC10A5, SIX3, DNAI3, PXT1, SLCO2A1, DYNC1LI2, DRC9, APCDD1, APOBEC3A, CFAP92, ALOX12, NALF1, KIF9, MEGF8, ERICH3, RIPPLY3, FBXW4, SCN8A, SLC22A5, MORN4,
SCUBE3, HERC2, ACO2, DHRS2, AK8, SOX1, KSR2, HSPA1A, CRIM1, NOVA1, VSTM1, GTPBP1, LINC00689, INPP5F, SLC5A7, SPATA20, ST7-AS1, C22orf23, MAEA, GALP, PNLDC1, SEPTIN8, XPR1, ATP13A4, CCND1,
CFAP69, ITM2C, HIPK4, CYP27A1, CARTPT, PCDH17, PCYT1B, BEX4, CRISP2, SAXO4, CUEDC1, CCDC30, ZIC5, CTCFL, HAPLN4, OSCP1, EPCIP, PNOC, TCEAL3, NR3C2, TRIM66, HEXIM1, RIN1, FGD5, PGAP4,
ARMC3, IFNGR2, CHMP2B, EIF3C, NPPB, M1AP, VDR, FYN, PDIA3P1, PIEZO2, EFNB3, SPINK1, SEMA3G, RSPH3, ZP1, C16orf82, ZNF329, KRTDAP, OR9G4, NOMO1, PTH, PDIA3, AVPI1, BBOF1, PABPC1L2A

Low expression (861):
SUSD1, NR2F1-AS1, NR2F1, NR2F2, FUOM, ADCYAP1, NMRK1, ZNF354C, LCE1F, LOC400099, LLPH, PPY, SLC22A7, FGD2, GTF2F2, RNASEL, BLOC1S1, TMEM278, GKN1, TEDC2, DBF4B, STX8, TBX21, PTPRCAP, SPRED3,
COL27A1, GSTT2, OR2Z1, KLF16, LOC649305, EGF, SMYD2, CREB3L3, EML6, OPN4, SLC25A21, MTIF3, PTRH2, ARSF, TAT, NDUFS5P2, STYX, SLF1, ZFP3, RPS9, OR10K1, ZNF813, SLAMF9, CCL19, LLGL2,
TSPAN10, PADI6, OR2B11, TXNDC17, MRPL15, PRRX2, LCN15, PRPH, ZNF727, LTBP2, NDUFS5P7, MARVELD3, INSL4, RNASE7, ZNF649, CCL22, IRGC, RRM2, KRTAP10-6, ZNF383, PRB3, HR, ADRA1A, C20orf96, EXOC3L4,
CLMP, PLEKHA8, FOXD2, C4orf36, ATP5PDP3, SLC39A4, TARM1, MEX3D, ZNF529, MON1B, ARID5A, SEMA3A, LZIC, LOC100289143, FLJ36848, KMT2D, UTF1, NHLH2, IL21R, HELZ2, IDH1, GGTLC2, LOC554207, NRAP, STX17,
GUCA2A, UBE2T, FOXA1, ZNF736, GJB3, CDH16, TSLIG3A, NGF, MGC34800, INSL5, ZNF761, FPR2, TM7SF3, HCG27, RNPEPL1, CCN5, OPRD1, ZNF845, ZNF702P, CD226, PLA2G2C, ALDH1A3, SCGB2B2, POU4F2, TMSB15B,
F5, CHML, RUSC1-AS1, KRTAP10-5, VILL, C19orf67, MAFB, CYGB, PTBP3, SENP5, OPN1LW, MYL11, SPPL2C, SLC35G5, WNT3A, OR10G8, GNPDA2, RAET1K, OTC, NDOR1, TRIML2, GDNF, G6PC3, LBX2-AS1, LY6G6C,
CASP16P, GCLM, HMGB1P16, DRD4, DKK4, PCSK9, MYL2, BMP10, LMF2, ZNF124, KREMEN1, KCNG4, PANK1, FGF8, IL27, H4C4, NKX2-3, LINC02913, ARHGAP4, TRAPPC2B, ZC3H11D, NTAN1, FASTKD5, MYO1D, ZNF99,
NCR1, VCX3A, MAGEC1, OSMR, ZMYM5, GATA6, DEFB132, FOXD3, CRYGD, GPR179, ZSWIM9, ZNF676, LOC100288560, SYT2, LOC100131479, MRGPRD, LCN8, FUT3, GDF5, SOX18, GPR78, EIF5A2, ZSCAN10, COL14A1, PRR25,
ARTN, PLA2G4D, S100A14, MUC17, LOC441728, ADAT3, PPIE, SERPINB2, POLR3G, NALCN, ZNF56P, OR13J1, TAS2R41, GZMB, P2RY8, MTMR9LP, LOC392352, H3C12, BET1L, FGF17, POLR1HASP, CACNA2D1, CCNYL1, PTH2, HS3ST3A1,
CBLC, DPPA5, DCD, C2CD4A, GABRP, TIMM8A, SLC4A7, GUSB, LSM8, ZFP41, ANGPT2, SCP2D1, COX7A1, ARHGEF38, FZD7, PPY2P, SFMBT2, NPY4R, ESRRA, ZNF253, KRTAP2-4, SULT1C3, BMP5, AGXT2, APOA1,
TYR, CISD2, CYP3A5, ZNF578, UBASH3B, CRX, MYL9, HOXC5, JPH2, VHRT, OR6M1, ZNF137P, TEKT4P2, SUN5, FSAF1, RPL26L1, IRX5, GATA4, RPF2, ZNF66, CDC42EP5, SH2D6, SLC23A3, PLA2G4F, FNIP1,
KDELR3, RNF144A, FOXN3, BHLHE23, LINC01205, TET2, AKNAD1, MRPL46, FURIN, KRTAP5-10, CNR1, ZNF230, SLC6A18, SACK1A, GDF7, EME2, CUX2, BARHL2, GALNT5, TUT1, ZMYM6, LCN6, ZNF208, BIN3-IT1, SMG1P2,
TRMT10C, PRR35, ATG3, EIF1AX, RHOBTB1, CIAO1, C17orf107, LOC729173, C22orf39, ZNF784, PPIAP26, GLIPR2, ADCYAP1R1, SMCR8, PPM1L, ZNF675, FRG2C, TLCD5, ACKR4, ZFP64, MRPL36, SLC26A10P, MOGAT3, HAUS2, TRIM10,
PELP1, ELAVL2, S100A3, LARP1BP1, ANAPC10, SFTPA1, CCR9, GMNC, KCNH8, LCE1A, CUBN, PCAT4, SMARCD2, KIR2DS4, FOXN2, APOA4, SPACDR, GFI1B, LILRA6, ADAMTS10, SIGIRR, OR10W1, FKBP6, RBM3, UNC13D,
HDX, HCAR2, PARP10, TRGV5, SPEM2, LYPLA1, H3-4, KRTAP25-1, C16orf95, LOC100128816, HMHB1, LOC284009, CPLX3, PHOX2A, BHLHA15, NRN1, MLST8, NRG4, TNFRSF25, LIME1, AXDND1, SPI1, C1S, WBP2, NR1H4,
LOC100132644, PPA2, ASB7, B3GNT6, CLCN1, C1orf53, OR1S2, TBX10, EQTN, SLC22A31, GNRH2, MGAT1, SPRR2E, ANKRD33, ZNF569, HYLS1, LOC388242, C1QTNF2, LRRC3, HTR3A, MITD1, CKAP4, MMP10, GPX5, PI3,
NCCRP1, ARSH, SUMO4, SYNGR4, TPRX1, OR14I1, KBTBD13, ZNF141, MYEOV, ALX3, EPHB4, ASB4, MAP2K7, SAG, FOXE3, INHBA, ZNF10, ATP5PB, WEE2-AS1, ZNF43, C16orf90, SRRM5, ALPK2, TMEM72, GGT3P,
USPL1, GGN, C1QTNF8, MARCHF5, TMPRSS2, MS4A2, KCNK7, SMIM1, PI4K2B, KRTAP9-2, LSS, UCN3, WDR81, ZNF479, NPAS1, LIF, PEX13, SLAMF7, HOXC6, LOC100131582, FEM1C, OR14A16, UTS2R, RPL3L, SWT1,
TSLIG2, SETD7, EXT1, PICSAR, FATE1, PLCD4, SIX5, ZNF708, TEKT5, CACNA1I, ESRRB, TNFSF13, ZNF431, PTPRD, ARHGEF25, USP38, ZNF641, TMEM163, SPRR1A, MAGEA9, RMDN1, KLF1, TSLIG3B, TMEM236, TLR9,
KRTAP20-2, DEFB4A, ZNF528, COL28A1, TTPA, C20orf141, ACAT2, BLVRB, SERPINB3, SLC13A4, CLSPN, KLK6, DKKL1, NUMB, ZNF565, C10orf62, OR2A14, DYNLT2, ZNF138, PTF1A, LGALS7, PRSS21, PRDX4, TNF, FAM178B,
TYSND1, HOXA4, URAD, PRR13, TAPBPL, MGC12916, PRSS56, CIMAP1D, KRTAP4-2, LHX9, PLA2G3, HOXA3, CENPB, NEUROD1, TNFRSF10A, NOTUM, HELB, RARG, KRTAP4-5, DOK3, MYRF-AS1, CCL4, ZNF626, GUCY2GP, ANKRD2,
PTPN4, LYPD2, TFAMP1, DOT1L, LOC643797, PCARE, INSYN2B, KRTAP10-9, OR10C1, TYMP, GRXCR1, CLDN11, HCN2, SLC17A9, CYP2B6, GTPBP6, ZNF728, TAAR2, ZACN, MAPT-AS1, SLC1A5, HOGA1, SCD, LOC90246, LBX1,
SNAI1, PRR21, PHF7, IP6K3, CFB, UBOX5, ACTRT2, TMEM40, PASD1, CLRN1, C15orf61, SLC25A30, ZFAND2B, ACCSL, RCOR2, CNFN, DEFB115, TAF7L, CELA1, PHOX2B, SHOX2, ZNF812P, TRADD, LIPT1, ZNF382,
FAM25C, C1orf50, F2RL3, TMUB1, FCRL2, KRTAP9-8, LCE2A, GPR15, TNR, KY, PGBD1, NTN3, MAMSTR, IL37, LINC01114, ANHX, CRB2, BCORP1, CMKLR2, RBM33, MIOX, BDKRB1, RNF222, ZNF525, ELANE,
KRTAP20-3, LOC646870, ADGRF1, IGF2, ZNF621, ZNF880, DIP2B, MMP15, GTPBP8, NRBF2, HOXA-AS2, MIB2, C2CD3, JOSD2, AURKC, GPT, ANO6, CCDC190, GJA5, MMS22L, CACNA1A, TRAPPC2, FOXE1, AGMO, GOLGA6L2,
COL23A1, CIB3, LOC100288233, LINC03040, TMEM150B, OSGIN1, EOLA1-DT, STK31, HILPDA, GH1, H4C2, TPRN, LRRC20, ZNF595, GUCA2B, PIRT, EVI5L, TBC1D15, ZNF600, NIT2, TLX1NB, ODAM, SPATA16, TPT1P13, PLCXD2,
MRGPRE, RPLP0, PCDHGB2, MAF, GIPR, OTOF, METTL22, TMEM54, CABP4, NAT1, ALDH1A2, CALML5, KGD4, KIAA0087, LCN9, YAE1, ZBTB5, LGALS9, AP1M2, OSBPL3, RGS13, CCSAP, SMG1P5, APOC4, GJA3,
SLC36A3, INSIG1, YIPF2, ZNF680, GHSR, NDST2, KRABD5, PAH, OR10A4, TBC1D19, PACSIN3, IMPG2, UGDH, LOC286359, TBC1D29P, TTC36, C16orf96, LCE3B, RPS6KA3, IQCB1, SLC28A1, VPS26C, TEX19, NHSL1, ZDHHC2,
KRTAP2-1, ARL14EP, SBNO2, ACSM6, ZBP1, ZNF737, KRTAP1-3, COPG2, WASH7P, ZNF502, FAM90A27P, ZBTB39, RREB1, GLRX, LCE2D, GZMM, LINC02875, ZNF829, LCE1E, LTA, TSHB, PCBP4, HOXD9, CCL13, RPEL1,
TAS2R10, RHBDL1, GLA, IL17RE, RBX1, PLA2G4A, RFFL, ZNF496, SLC16A7, IDI2, ABI3, MTERF1, CHCHD2P6, RLIG1, TBC1D26, COX4I2, CSNK1A1P1, LTK, ZNF480, ZNF354A, BHLHE22, NEUROD2, SLC41A3, TNFSF13B, LINC02908,
ZNF738, PNLIP, HTR6, PRSS36, ZNF486, C11orf21, CASKIN1, NPPA, KRTAP22-1, ANGPT4, ULBP2, DHX34, SCIMP, IZUMO2, WDR5, TMEM213, APBA3, KRTAP6-2, RSRC1, DPEP3, GAS2L1P2, CD209, ZNF841, GPAT3, SSMEM1,
CCDC61, MARCO, HOXB6, TRMT2B, CRACR2B, VAPB, PAX4, ZNF324, MAGEB16, DYRK2, CASQ2, TBKBP1, ZNF429, IMMP2L, DTD2, H2AC1, RASIP1, PDCD10, DMRTB1, TIFAB, HABP2, ZNF703, MACROD1, FAM131C, KIAA1614,
ANKAR, HIVEP1, FIRRE, OR2T33, LHB, GTPBP10, PGGT1B, SOFU1, IL17C, ALDH8A1, ROBO2, UBQLN1, GZMH, PRDM8, MAB21L2, HUS1B, LOC100131785, HINT2, PEX10, LINC02907, CTTN, LINC00029, KCNK15, P2RY4, OTUD7A,
KCNJ4, ADAMTS2, MRPL41, KRT25, TIPE3, ADAMTSL5, FERD3L, LCE5A, PPP2R3C, MAJIN, PHOSPHO1, IER5L, G6PD, SATB1, HNF1A, GPHA2, PTGES2-DT, AQP9, DCUN1D5, TMEM105, CCL14, ADCY7, TAS2R5, SLC5A11, PRSS8,
PNPLA5, OR2Y1, NFIL3, HSD17B7, LOC100132658, HES7, NXPH4, MAFA, TLX3, SBK1, CDX1

Set: lateral septal nucleus
Regional part of the septal nuclei, lying dorsal and slightly lateral to the medial septal nucleus. The lateral septum receives the bulk of projections of areas projecting to the septal nuclei (Adapted from Brodal, 1981). (Uber Anatomy Ontology, UBERON_0002667)
